Organism: Rattus norvegicus
Source: Gene Ontology annotations
Aspect: biological process
Evidence codes: IBA biological aspect of ancestor; IDA direct assay; IEA electronic annotation; IMP mutant phenotype; ISO sequence orthology; ISS sequence or structural similarity

Genes annotated directly (14):
- Mark2 (microtubule affinity regulating kinase 2): involved in, ISS; ISO
- Lrrc4c (leucine rich repeat containing 4C): involved in, IBA; ISO
- Cdh2 (cadherin 2): involved in, IMP PMID:12657688; IEA
- Sipa1l1 (signal-induced proliferation-associated 1 like 1): involved in, ISS; ISO
- Vim (vimentin): involved in, IDA PMID:22371530
- Ephb3 (Eph receptor B3): involved in, IEA; ISO
- Kif13b (kinesin family member 13B): involved in, ISO
- Arhgap35 (Rho GTPase activating protein 35): involved in, ISS; IBA; IEA; ISO
- Brsk1 (BR serine/threonine kinase 1): involved in, IEA; ISO
- Rufy3 (RUN and FYVE domain containing 3): acts upstream of or within, ISO | involved in, IBA
- Epha4 (Eph receptor A4): involved in, ISS; IEA; ISO
- Chn1 (chimerin 1): involved in, ISS; ISO
- Brsk2 (BR serine/threonine kinase 2): involved in, ISO
- Gsk3b (glycogen synthase kinase 3 beta): involved in, IMP PMID:15652487

Genes annotated directly: involved in, IEA (4):
- Cdh13 (cadherin 13)
- Cdh15 (cadherin 15)
- Cdh3 (cadherin 3)
- Cdh1 (cadherin 1)

Genes annotated directly: acts upstream of or within, ISO (9):
Cacna1a, Efna1, Ephb2, Grin1, Pou3f2, Ret, Ust, Wnt3a, Wnt7a

Genes annotated directly: involved in, IBA (5):
Pak1, Pak2, Pak3, Tiam1, Tiam2

Further genes annotated to more specific terms (146):
- Ache (acetylcholinesterase)
- Actr3 (actin related protein 3)
- Adcy10 (adenylate cyclase 10)
- Adnp (activity-dependent neuroprotector homeobox)
- Amigo1 (adhesion molecule with Ig like domain 1)
- Anapc2 (anaphase promoting complex subunit 2)
- Apoe (apolipoprotein E)
- Arhgap32 (Rho GTPase activating protein 32)
- Arhgap4 (Rho GTPase activating protein 4)
- Bcl11a (BCL11 transcription factor A)
- Bdnf (brain-derived neurotrophic factor)
- Bmpr2 (bone morphogenetic protein receptor type 2)
- Braf (B-Raf proto-oncogene, serine/threonine kinase)
- Ccr5 (C-C motif chemokine receptor 5)
- Cdh4 (cadherin 4)
- Cdk5 (cyclin-dependent kinase 5)
- Cdkl3 (cyclin-dependent kinase-like 3)
- Cit (citron rho-interacting serine/threonine kinase)
- Cntn2 (contactin 2)
- Crabp2 (cellular retinoic acid binding protein 2)
- Ctnnd2 (catenin delta 2)
- Cxcl12 (C-X-C motif chemokine ligand 12)
- Cyfip1 (cytoplasmic FMR1 interacting protein 1)
- Dab1 (DAB adaptor protein 1)
- Dbn1 (drebrin 1)
- Dcx (doublecortin)
- Dip2b (Dip2 acetate--CoA ligase B)
- Disc1 (DISC1 scaffold protein)
- Dixdc1 (DIX domain containing 1)
- Draxin (dorsal inhibitory axon guidance protein)
- Dscam (DS cell adhesion molecule)
- Efna5 (ephrin A5)
- Efnb3 (ephrin B3)
- Eif2b2 (eukaryotic translation initiation factor 2B subunit beta)
- Eif4g2 (eukaryotic translation initiation factor 4, gamma 2)
- Ep300 (EP300 lysine acetyltransferase)
- Epha7 (Eph receptor A7)
- Fgf13 (fibroblast growth factor 13)
- Fn1 (fibronectin 1)
- Fstl4 (follistatin-like 4)
- Fxn (frataxin)
- Gdi1 (GDP dissociation inhibitor 1)
- Gla (galactosidase, alpha)
- Golga2 (golgin A2)
- Golga4 (golgin A4)
- Hdac6 (histone deacetylase 6)
- Ifrd1 (interferon-related developmental regulator 1)
- Ilk (integrin-linked kinase)
- Islr (immunoglobulin superfamily containing leucine-rich repeat)
- Islr2 (immunoglobulin superfamily containing leucine-rich repeat 2)
- Ist1 (IST1 factor associated with ESCRT-III)
- Jup (junction plakoglobin)
- Kel (Kell metallo-endopeptidase (Kell blood group))
- Kiaa0319 (KIAA0319 homolog)
- L1cam (L1 cell adhesion molecule)
- Limk1 (LIM domain kinase 1)
- Lpar3 (lysophosphatidic acid receptor 3)
- Lrp1 (LDL receptor related protein 1)
- Lrp4 (LDL receptor related protein 4)
- Macf1 (microtubule-actin crosslinking factor 1)
- Mag (myelin-associated glycoprotein)
- Map1b (microtubule-associated protein 1B)
- Map2 (microtubule-associated protein 2)
- Map2k1 (mitogen activated protein kinase kinase 1)
- Map2k2 (mitogen activated protein kinase kinase 2)
- Map3k13 (mitogen-activated protein kinase kinase kinase 13)
- Map6 (microtubule-associated protein 6)
- Mapt (microtubule-associated protein tau)
- Mbp (myelin basic protein)
- Megf8 (multiple EGF-like-domains 8)
- Metrn (meteorin, glial cell differentiation regulator)
- Mt3 (metallothionein 3)
- Myo5b (myosin Vb)
- Ndel1 (nudE neurodevelopment protein 1-like 1)
- Nefl (neurofilament light chain)
- Nefm (neurofilament medium chain)
- Ngf (nerve growth factor)
- Nin (ninein)
- Nrdc (nardilysin convertase)
- Nrp1 (neuropilin 1)
- Ntn1 (netrin 1)
- Ntrk2 (neurotrophic receptor tyrosine kinase 2)
- Ntrk3 (neurotrophic receptor tyrosine kinase 3)
- Omg (oligodendrocyte-myelin glycoprotein)
- Pafah1b1 (platelet-activating factor acetylhydrolase 1b, regulatory subunit 1)
- Picalm (phosphatidylinositol binding clathrin assembly protein)
- Plxna3 (plexin A3)
- Plxnb1 (plexin B1)
- Plxnb2 (plexin B2)
- Plxnb3 (plexin B3)
- Plxnd1 (plexin D1)
- Pou4f2 (POU class 4 homeobox 2)
- Psen1 (presenilin 1)
- Pten (phosphatase and tensin homolog)
- Ptk2 (protein tyrosine kinase 2)
- Ptprs (protein tyrosine phosphatase, receptor type, S)
- Rgma (repulsive guidance molecule BMP co-receptor a)
- Rnd2 (Rho family GTPase 2)
- Rnf6 (ring finger protein 6)
- Robo1 (roundabout guidance receptor 1)
- Robo2 (roundabout guidance receptor 2)
- Rpl4 (ribosomal protein L4)
- Rtn4 (reticulon 4)
- Rtn4r (reticulon 4 receptor)
- Ryk (receptor-like tyrosine kinase)
- Sema3a (semaphorin 3A)
- Sema3f (semaphorin 3F)
- Sema3g (semaphorin 3G)
- Sema4d (semaphorin 4D)
- Sema4f (semaphorin 4F)
- Sema5a (semaphorin 5A)
- Sema6c (semaphorin 6C)
- Sema6d (semaphorin 6D)
- Sema7a (semaphorin 7A (John Milton Hagen blood group))
- Shox2 (SHOX homeobox 2)
- Shtn1 (shootin 1)
- Skil (SKI-like proto-oncogene)
- Slit1 (slit guidance ligand 1)
- Slit2 (slit guidance ligand 2)
- Slitrk1 (SLIT and NTRK-like family, member 1)
- Smurf1 (SMAD specific E3 ubiquitin protein ligase 1)
- Snap91 (synaptosome associated protein 91)
- Spart (spartin)
- Spp1 (secreted phosphoprotein 1)
- Srf (serum response factor)
- Stk11 (serine/threonine kinase 11)
- Stk25 (serine/threonine kinase 25)
- Syngap1 (synaptic Ras GTPase activating protein 1)
- Thy1 (Thy-1 cell surface antigen)
- Tnfrsf12a (TNF receptor superfamily member 12A)
- Tnr (tenascin R)
- Trak1 (trafficking kinesin protein 1)
- Trak2 (trafficking kinesin protein 2)
- Trim46 (tripartite motif-containing 46)
- Trpc5 (transient receptor potential cation channel, subfamily C, member 5)
- Trpv2 (transient receptor potential cation channel, subfamily V, member 2)
- Tsc2 (TSC complex subunit 2)
- Twf2 (twinfilin actin-binding protein 2)
- Ulk1 (unc-51 like autophagy activating kinase 1)
- Ulk2 (unc-51 like autophagy activating kinase 2)
- Vegfa (vascular endothelial growth factor A)
- Wnt3 (Wnt family member 3)
- Wnt5a (Wnt family member 5A)
- Xk (X-linked Kx blood group antigen, Kell and VPS13A binding protein)
- Zeb2 (zinc finger E-box binding homeobox 2)
- Zfyve27 (zinc finger FYVE-type containing 27)

GO term: regulation of axonogenesis
Any process that modulates the frequency, rate or extent of axonogenesis, the generation of an axon, the long process of a neuron.
Identifier: GO:0050770
Parent terms: is a regulation of neuron projection development; is a regulation of anatomical structure morphogenesis
Regulates: regulates axonogenesis
Child terms with annotated genes: regulation of axon diameter (7); regulation of collateral sprouting (25); negative regulation of axonogenesis (60); positive regulation of axonogenesis (98)
